Organism: Rattus norvegicus
Source: Gene Ontology annotations
Aspect: biological process
Evidence codes: ISO sequence orthology

Genes annotated directly (2):
- Ppp2r1b (protein phosphatase 2 scaffold subunit A beta): involved in, ISO
- Scrib (scribble planar cell polarity protein): involved in, ISO

Genes annotated directly: acts upstream of or within, ISO (5):
Lef1, Cryaa, Cryab, Fzd5, Fgf4

Further genes annotated to more specific terms (11):
- Bak1 (BCL2-antagonist/killer 1)
- Bax (BCL2 associated X, apoptosis regulator)
- Bcl2l11 (Bcl2-like 11)
- Ccn1 (cellular communication network factor 1)
- Hand2 (heart and neural crest derivatives expressed 2)
- Jag2 (jagged canonical Notch ligand 2)
- Lrp5 (LDL receptor related protein 5)
- Nkx2-5 (NK2 homeobox 5)
- Notch1 (notch receptor 1)
- Spi1 (Spi-1 proto-oncogene)
- Wnt7b (Wnt family member 7B)

GO term: apoptotic process involved in morphogenesis
Any apoptotic process that contributes to the shaping of an anatomical structure.
Identifier: GO:0060561
Parent terms: is a apoptotic process involved in development; part of anatomical structure morphogenesis
Child terms with annotated genes: apoptotic process involved in heart morphogenesis (3); apoptotic process involved in blood vessel morphogenesis (6); apoptotic process involved in embryonic digit morphogenesis (3); epithelial cell apoptotic process involved in palatal shelf morphogenesis (1)
